GOBP_FC_RECEPTOR_SIGNALING_PATHWAY
Mus musculus, MSigDB 2026.2.Mm, GO biological process

Fc receptor signaling pathway

Exact source: GO:0038093

Members (23):
Appl1 Appl2 Cd247 Clec4d Clec4e Fcer1a Fcer1g Fcer2a Fcgr1 Fcgr2b Fcgr3 Fcgr4 Fcmr Fer Ifng Kit Lck Myo1g Nos2 Nr4a3 Oscar Pigr Siglech
